Organism: Homo sapiens
Source: Human Phenotype Ontology gene annotations

Genes with this phenotype in their diseases (1):
- SF3B2 (splicing factor 3b subunit 2): craniofacial microsomia 1 (OMIM:164210)

Phenotype: Hypoplasia of facial musculature
Underdevelopment of one or more muscles innervated by the facial nerve (the seventh cranial nerve).
Identifier: HP:0004660
Synonyms: Decreased size of facial muscles; Deficiency of facial musculature; Underdevelopment of facial muscles
Parent terms: is a Abnormality of facial musculature
